# Fc-gamma receptor I complex binding

Organism: Macaca mulatta
Source: Gene Ontology annotations
Aspect: molecular function
Evidence codes: IEA electronic annotation

Binding to one or more specific sites on the Fc-gamma receptor I complex. The complex functions primarily as an activating receptor for IgG.

Genes annotated directly (2):
- FGR (FGR proto-oncogene, Src family tyrosine kinase): enables, IEA
- FLNA (filamin A): enables, IEA

Identifier: GO:0034988
Parent terms: is a immunoglobulin receptor binding; is a protein-containing complex binding
